Organism: Gallus gallus
Source: Gene Ontology annotations
Aspect: biological process
Evidence codes: TAS traceable author statement

Genes annotated directly (1):
- SHH (sonic hedgehog): involved in, TAS PMID:11336495

GO term: regulation of cell differentiation involved in tissue homeostasis
Any process that modulates the frequency, rate or extent of cell differentiation that contributes to the maintenance of a steady state of a cell type within a tissue.
Identifier: GO:0060786
Parent terms: is a regulation of cell differentiation; part of homeostasis of number of cells within a tissue
